Organism: Homo sapiens
Source: DGIdb

Targets (4):
- MTOR (mechanistic target of rapamycin kinase): TTD
- CDK4 (cyclin dependent kinase 4): TTD
- SMO (smoothened, frizzled class receptor): TTD
- CDK6 (cyclin dependent kinase 6): TTD

Compound: PMID25726713-Compound-50
